Organism: Homo sapiens
Source: miEAA, NPInter mature

microRNAs (26):
- hsa-miR-520c-3p
- hsa-miR-302b-3p
- hsa-miR-328-3p
- hsa-miR-149-3p
- hsa-miR-409-5p
- hsa-miR-520d-5p
- hsa-miR-302e
- hsa-miR-373-3p
- hsa-miR-520a-5p
- hsa-miR-520e-3p
- hsa-miR-186-3p
- hsa-miR-342-3p
- hsa-miR-376c-3p
- hsa-miR-106b-3p
- hsa-miR-652-3p
- hsa-miR-129-5p
- hsa-miR-302a-3p
- hsa-miR-106a-3p
- hsa-miR-302d-3p
- hsa-miR-20b-3p
- hsa-miR-520b-3p
- hsa-miR-539-3p
- hsa-miR-377-3p
- hsa-miR-520f-3p
- hsa-miR-769-3p
- hsa-miR-372-3p

microRNA set: RPL32
